GO term: neuron-neuron synaptic transmission
Species: Caenorhabditis elegans
Database: Gene Ontology annotations
Description: The process of synaptic transmission from a neuron to another neuron across a synapse.
Identifier: GO:0007270
Parent terms: is a chemical synaptic transmission
Aspect: biological process
Evidence codes: IMP mutant phenotype

Genes annotated directly (2):
- lin-10 (Protein lin-10): involved in, IMP PMID:9753322
- unc-104 (Kinesin-like protein unc-104): involved in, IMP PMID:1710172
